Organism: Homo sapiens
Source: Alliance of Genome Resources disease annotations
Evidence codes: IAGP association of genotype and phenotype

Associated genes (1):
- DISC1 (DISC1 scaffold protein): implicated, IAGP

Disease: schizophrenia 9
A schizophrenia that has material basis in a mutation of the DISC1 gene on chromosome 1q42.2.
Identifier: DOID:0070085
Synonyms: schizophrenia 9 with or without an affective disorder; SCHIZOPHRENIA SUSCEPTIBILITY LOCUS, CHROMOSOME 1q42-RELATED; SCZD9
Parent terms: is a monogenic disease; is a schizophrenia
